Organism: Homo sapiens
Source: Harmonizome dataset TISSUES Text-mining Tissue Protein Expression Evidence Scores
Set type: tissue
Association: protein-tissue associations from automated text-mining of biomedical literature
Measurement: association by text-mining

Genes (215):
MUC5B KRT4 MUC16 MUC4 KRT3 MUC1 KRT12 HS3ST6 CAPN14 ODR4 MUC7 AK2 ICAM1 PTGER3 RNGTT KRT13 ABCG2 KRT33A KRT15 HS2ST1 LAMB4 CCL11 KRT7 CMPK2 KLF16
PAX6 IL1B LRAT HLA-C RTP4 RDH16 GCNT3 MUC2 AQP5 TNF FOXC1 CXCL11 GALNT6 XPO4 MMP9 HAS3 CRTAC1 TSLP PTGER4 EXTL2 KLF12 FGF10 TNFAIP6 TSPO TACSTD2
DEFB103B CHIA TGM1 KRT8 SPG7 KRT19 SFN FBN1 P2RY2 CASP3 MUC20 CCL20 SPRR2A CAMP BARX2 DHRS4 DEFB4A TLR3 IVL CXCL10 ERBB3 TMSB4X FLG KRT6B CDH1
MUC12 RASGRP1 TFF1 RSAD2 KLF13 CD4 RNASE3 TGFB1 CRIM1 FOXC2 MMP1 FN1 IFI44 AQP4 KLF3 CASP5 CLDN10 MUC17 GALNT1 MATN2 CMA1 MUC15 GJA1 IL4R DNTT
KLF8 COL18A1 KLF7 AQP3 ADSL DEFB103A HTN1 NID1 PCNA DSP IL1A UPK1B AKR7A3 NGF SLC16A8 CD55 KRT16 KLF5 CXCL8 TGM2 LAMB2 BCOR CD68 MUC13 PLA2G5
TLR5 PDLIM1 GALNT12 KRT14 KLF11 DNPH1 IFNL2 MMP3 DEFB104B HSPG2 NOD2 CCR5 CFTR CTSV MAML1 TLR4 YWHAG SPRY4 CCL5 COL7A1 NECTIN1 TLN1 FGF2 FSCN2 TGFB2
ITGB4 PLA2R1 CD46 LAMA5 GJA8 JUN TLR10 SMC3 LSAMP LYZ ROBO4 SLPI IL33R CISH PHLPP1 CD44 TLR9 SGSH HMMR CD79A TLR2 TIMP1 EGFR AATF CD40
GPR135 IL6 E2F5 HBD ALPG ALPL ALPP RBL2 JUP FZD6 FLT4 CD59 RIGI NFKBIZ S100A11 FBLN2 LTBP1 ECM1 THBS4 LAMC2 REG1A SPRY2 SUV39H1 YWHAB MFGE8
VSX1 SPDEF CNMD KLF9 EPX KRT20 TP53 TLR1 MMP2 KERA B4GALNT1 DSC2 TGFBR1 VCL ITGB1

Gene list: conjunctival epithelium
